# decreased nucleosome occupancy at centromeric heterochromatin

Organism: Schizosaccharomyces pombe
Source: PomBase single-locus phenotype annotations

A cellular process phenotype observed in the vegetative growth phase of the life cycle in which nucleosome occupancy is lower than normal in the pericentromeres. Nucleosome occupancy measures the tendency for DNA in a given region to be packaged into nucleosomes.

Genes whose perturbation gives this phenotype (1):
- asf1 (histone H3-H4 chaperone Asf1): asf1-1 (amino_acid_mutation, Not assayed or wild type, Chromatin immunoprecipitation experiment) PMID:21211723

Further genes annotated to more specific terms (1):
- hrp3 (CHD family chromatin remodeller Hrp3)

Identifier: FYPO:0008151
Parent terms: is a abnormal nucleosome positioning in heterochromatin; is a decreased nucleosome occupancy
Child terms with annotated genes: decreased nucleosome occupancy at centromere inner repeat (1)
